Organism: Homo sapiens
Source: DrugCentral

Targets (4):
- F2 (coagulation factor II, thrombin): pKi 7.02; enzyme
- PRSS1 (serine protease 1): pKi 5.87; enzyme
- PRSS2 (serine protease 2): pKi 5.87; enzyme
- PRSS3 (serine protease 3): pKi 5.87; enzyme

Compound: sulfaguanidine
